Compound: atropine
Species: Homo sapiens
Database: Probes & Drugs

Targets (16):
- ACHE (acetylcholinesterase (Yt blood group)): biochemical pActivity 9.3
- ADRA1D (adrenoceptor alpha 1D): cellular pActivity 6.02
- ADRA2A (adrenoceptor alpha 2A): antagonist; biochemical pActivity 4.85
- CHRM1 (cholinergic receptor muscarinic 1): biochemical pActivity 9.17
- CHRM2 (cholinergic receptor muscarinic 2): biochemical pActivity 9.17
- CHRM3 (cholinergic receptor muscarinic 3): antagonist; biochemical pActivity 9.15; cellular pActivity 9.05; drug target
- CHRM4 (cholinergic receptor muscarinic 4): biochemical pActivity 9.02
- CHRM5 (cholinergic receptor muscarinic 5): biochemical pActivity 9.02
- CHRNA4 (cholinergic receptor nicotinic alpha 4 subunit): substrate
- CHRNB2 (cholinergic receptor nicotinic beta 2 subunit): substrate
- GLRA1 (glycine receptor alpha 1): antagonist
- GPM3: biochemical pActivity 8.99
- HTR2C (5-hydroxytryptamine receptor 2C): cellular pActivity 6.14
- MAPT (microtubule associated protein tau): biochemical pActivity 4.4
- NACHRALPHA5: biochemical pActivity 4.49
- SLC22A1 (solute carrier family 22 member 1): cellular pActivity 4.91
